Compound: CHEMBL219722
Species: Homo sapiens
Database: DSigDB
Evidence: kinase inhibitor profiling, Roche panel

Targets (2):
- CSF1R (colony stimulating factor 1 receptor): Ki 6.30957 nM
- FLT1 (fms related receptor tyrosine kinase 1): Ki 1.58489 nM
